# brush border (GO:0005903)

Organism: Mus musculus
Source: miEAA, GO Annotations indirect mature

microRNAs (97):
mmu-miR-466c-3p mmu-miR-1934-5p mmu-miR-675-3p mmu-miR-1192 mmu-miR-1933-3p mmu-miR-466i-5p mmu-miR-665-3p mmu-miR-876-5p mmu-miR-466k mmu-let-7b-5p mmu-miR-362-3p mmu-miR-298-5p mmu-miR-764-3p mmu-miR-10b-5p mmu-miR-3473d mmu-miR-5135 mmu-miR-384-3p mmu-miR-5101 mmu-miR-344f-3p mmu-miR-190a-5p mmu-miR-3064-5p mmu-miR-223-3p mmu-miR-30e-5p mmu-miR-15a-5p mmu-miR-3105-5p
mmu-miR-1981-5p mmu-miR-292a-5p mmu-miR-34b-5p mmu-miR-124-3p mmu-miR-7b-5p mmu-miR-3470a mmu-miR-122-5p mmu-miR-3473c mmu-miR-141-3p mmu-miR-3087-3p mmu-miR-5108 mmu-miR-26a-5p mmu-miR-3474 mmu-miR-376c-3p mmu-miR-759 mmu-miR-709 mmu-miR-5125 mmu-miR-194-5p mmu-miR-3089-5p mmu-miR-466p-3p mmu-miR-1195 mmu-miR-181a-5p mmu-miR-1952 mmu-miR-495-3p mmu-miR-1199-5p
mmu-miR-377-3p mmu-miR-3085-3p mmu-miR-10a-5p mmu-miR-1912-3p mmu-miR-1964-5p mmu-miR-139-5p mmu-miR-466l-5p mmu-miR-3470b mmu-miR-129-2-3p mmu-miR-1843a-5p mmu-miR-19b-3p mmu-miR-200a-3p mmu-miR-9-5p mmu-miR-1251-5p mmu-miR-1a-3p mmu-miR-149-5p mmu-miR-758-3p mmu-miR-17-5p mmu-miR-301b-3p mmu-miR-706 mmu-miR-290a-5p mmu-miR-329-3p mmu-miR-692 mmu-miR-129-1-3p mmu-miR-339-5p
mmu-miR-466b-3p mmu-miR-362-5p mmu-miR-875-5p mmu-miR-340-5p mmu-miR-3110-5p mmu-miR-541-5p mmu-miR-363-5p mmu-miR-466d-5p mmu-miR-668-3p mmu-miR-674-5p mmu-miR-129-5p mmu-miR-669f-3p mmu-miR-3082-5p mmu-miR-881-3p mmu-miR-3471 mmu-miR-425-5p mmu-miR-24-3p mmu-miR-1896 mmu-miR-804 mmu-miR-1971 mmu-miR-324-3p mmu-miR-34a-5p
